Organism: Homo sapiens
Source: Alliance of Genome Resources disease annotations
Evidence codes: IAGP association of genotype and phenotype; IEA electronic annotation

Associated genes (2):
- PIEZO2 (piezo type mechanosensitive ion channel component 2): implicated, IAGP | implicated via orthology, IEA based on pezo-1 (Cel)
- PIEZO1 (piezo type mechanosensitive ion channel component 1 (Er blood group)): implicated via orthology, IEA based on pezo-1 (Cel)

Disease: distal arthrogryposis type 5
A distal arthrogryposis characterized by distal arthrogryposis with ocular abnormalities that has material basis in heterozygous gain of function mutation in the PIEZO2 gene on chromosome 18p11.22-p11.21.
Identifier: DOID:0111608
Synonyms: arthrogryposis-oculomotor limitation-electroretinal anomalies syndrome; arthrogryposis with oculomotor limitation and electroretinal abnormalities; DA5; DAIIB; distal arthrogryposis type IIb; distal arthrogryposis with ophthalmoplegia
Parent terms: is a distal arthrogryposis; is a autosomal dominant disease; is a ophthalmoplegia; is a retinal disease
